Organism: Rattus norvegicus
Source: Gene Ontology annotations
Aspect: molecular function
Evidence codes: IBA biological aspect of ancestor; IEA electronic annotation; ISO sequence orthology; ISS sequence or structural similarity

Genes annotated directly (8):
- Camk2n2: enables, IEA
- Spry4 (sprouty RTK signaling antagonist 4): enables, IBA; IEA; ISO
- Itprip (inositol 1,4,5-trisphosphate receptor interacting protein): enables, IBA; ISO
- Spry1 (sprouty RTK signaling antagonist 1): enables, IBA
- Spry3 (sprouty RTK signaling antagonist 3): enables, IBA
- Ywhab (tyrosine 3-monooxygenase/tryptophan 5-monooxygenase activation protein, beta): enables, ISS; IEA; ISO
- Prkrip1 (PRKR interacting protein 1): enables, IBA; IEA; ISO
- Sh3bp5 (SH3-domain binding protein 5): enables, IBA; ISO

Genes annotated directly: enables, ISO (10):
- Qars1 (glutaminyl-tRNA synthetase 1)
- Socs3 (suppressor of cytokine signaling 3)
- Deptor (DEP domain containing MTOR-interacting protein)
- Trib1 (tribbles pseudokinase 1)
- Nolc1 (nucleolar and coiled-body phosphoprotein 1)
- Dus2 (dihydrouridine synthase 2)
- Hexim1 (HEXIM P-TEFb complex subunit 1)
- Akt1s1 (AKT1 substrate 1)
- Cdkn1b
- Gprc5b (G protein-coupled receptor, class C, group 5, member B)

Genes annotated directly: enables, IEA; ISO (5):
- Camk2n1
- Mbip (MAP3K12 binding inhibitory protein 1)
- Nck1 (NCK adaptor protein 1)
- Smcr8 (SMCR8-C9orf72 complex subunit)
- Trib3 (tribbles pseudokinase 3)

Genes annotated directly: enables, ISS; ISO (5):
Ankle2, Dnajc3, Gskip, Npm1, Parva

Further genes annotated to more specific terms (58):
Ppef2, Spred2, Prkch, Pja2, Prkag2, Cdkn2a, Casp3, Cdkn2c, Prex1, Ibtk, Pkig, Ncs1, Atad3a, Cib1, Lilrb4, Cdkn1a, Prkar2b, Hspb1, Cdkn2d, Gstp1, Ptprb, Akt1, Kat2b, Spry2, Hspa5,
Prkar1b, Ahsg, Spred1, Pkib, Htra2, Cdkn2b, Ywhae, Macroh2a1, Inca1, Prkar2a, Ptprc, Rasip1, Inka2, Pkia, Cdkn1c, Hexim2, Wnk1, Rab13, Prkar1a, Dusp3, Cav1, Rack1, Inka1, Cep43, Ankrd42,
Ppp5c, Hyal2, Lrp6, Dusp22, Rptor, Cit, Tesk1, LOC134479283

GO term: protein kinase inhibitor activity
Binds to and stops, prevents or reduces the activity of a protein kinase.
Identifier: GO:0004860
Parent terms: is a kinase inhibitor activity; is a protein kinase regulator activity
Child terms with annotated genes: protein serine/threonine kinase inhibitor activity (55); protein tyrosine kinase inhibitor activity (11)
